Organism: Homo sapiens
Source: SignatureDB (Staudt laboratory)

Genes (17):
- ASPM
- CDC20
- CDK1
- CDKN3
- CENPF
- HMGB2
- HPRT1
- MCM2
- NEIL3
- PCNA
- PIF1
- POLE2
- RAN
- TK1
- TOP2A
- TUBA1A
- UHRF1

Set: MCL PROLIFERATION SURVIVAL
